# osteopetrosis

Organism: Saccharomyces cerevisiae S288C
Source: Alliance of Genome Resources disease annotations
Evidence codes: IEA electronic annotation; IMP mutant phenotype; ISS sequence or structural similarity

An osteosclerosis that has material basis in lack of bone resorption which results in abnormally hard and brittle bones.

Associated genes (3):
- BOR1 (Bor1p): implicated via orthology, IEA based on SLC4A2 (Hsa)
- RTG3 (Rtg3p): implicated via orthology, IEA based on Mitf (Mmu)
- GEF1 (Gef1p): implicated, IMP PMID:30038027; ISS based on CLCN7 (Hsa) PMID:30038027

Further genes annotated to more specific terms (2):
VPH1, STV1

Identifier: DOID:13533
Synonyms: Albers Schoenberg disease; Albers Schonberg Disease; Albers Schönberg disease; Congenital Osteopetrosis; marble bone; Marble Bone Disease
Parent terms: is a osteosclerosis
Child terms with annotated genes: autosomal recessive osteopetrosis 1 (2)
